Organism: Caenorhabditis elegans
Source: Alliance of Genome Resources disease annotations
Evidence codes: IEA electronic annotation

Associated genes (1):
- sta-1 (Signal transducer and activator of transcription 1): implicated via orthology, IEA based on STAT6 (Hsa)

Further genes annotated to more specific terms (1):
- F46H5.4 (C2 DOCK-type domain-containing protein)

Disease: hyper IgE syndrome
A hyperimmunoglobulin syndrome that is characterized by eczema, distinct facial features, a tendency to experience bone fractures and recurrent bacterial infections of the skin and lungs.
Identifier: DOID:0080545
Synonyms: HIE Syndrome; HIE syndromes; Hyper-IgE Syndromes; Hyperimmunoglobulinemia E Syndrome; Hyperimmunoglobulinemia E Syndromes; hyperimmunoglobulin E recurrent infection syndrome
Parent terms: is a hyperimmunoglobulin syndrome; is a phagocyte bactericidal dysfunction
Child terms with annotated genes: hyper IgE recurrent infection syndrome 2 (1); autosomal dominant hyper-IgE syndrome 1 with recurrent infections (1)
